PFOCR Pathway Figure Associations 2024
Organism: Homo sapiens
Source: Harmonizome
Sets of genes/proteins extracted from pathway figures in research publications using optical character recognition, updated for 2024

PMC2834833__F3: CTNNB1, LRP5, LRP6, TSC2
  GSK3: a multifaceted kinase in Wnt signaling (Pathway Figure Optical Character Recognition, )
PMC10895590__F6: CGAS, IRF3, TBK1
  Immunorecognition of RNA/DNA fiber NANPs via the cGAS-STING signaling pathway can be regulated through functionalization with aptamers (Pathway Figure Optical Character Recognition, )
PMC3094097__F3: HMGB1, IRF3, TLR2, TLR4, TLR9
  Examples of cellular receptors that sense infection and cell death (Pathway Figure Optical Character Recognition, )
PMC11085123__F1: IDS, KLHL27, MVK, MVP
  Biosynthetic pathway of terpenoids (A), alkaloids (B), and phenylpropanoids (C) in plants (Pathway Figure Optical Character Recognition, )
PMC10864729__F6: IPO11, ITGA1, MDM2
  Predicted downstream pathway of MIR17HG (Pathway Figure Optical Character Recognition, )
PMC2923738__F4: GAPDH, GPI, GRAP, KIN, PGK2
  Human erythrocyte metabolism modeled using detailed enzyme rate equations (Pathway Figure Optical Character Recognition, )
PMC2630379__F2: FAS, FASLG, MYC, SIRT1
  FoxO proteins employ multiple signal transduction pathways that affect cell proliferation, survival and immune system function (Pathway Figure Optical Character Recognition, )
PMC3201744__F1: CD4, CD70, DNMT1, EGFL7, RASGRP1, TF
  MiR-21, miR-126, and miR-148a directly or indirectly regulate DNMT1 in SLE CD4+ T cells.A (Pathway Figure Optical Character Recognition, )
PMC2570214__F8: EGF, RHEB, TSC1, TSC2
  Anti-EGFR Antibody Efficiently and Specifically Inhibits Human TSC2-/- Smooth Muscle Cell Proliferation. Possible Treatment Options for TSC and LAM (Pathway Figure Optical Character Recognition, )
PMC10706418__F5: BAK1, BIN2, EBF1, EBF2, NPR1, TF
  Analysis of hormone signaling transduction in response to CGMMV infection (Pathway Figure Optical Character Recognition, )
PMC11079401__F3: ANXA3, KDM5B, MTOR, PDK1, S100P
  MiRNAs in EMT regulation via PI3K/AKT signaling pathway in pancreatic tumor cells (Pathway Figure Optical Character Recognition, )
PMC10886830__F7: MYD88, TLR4, TNF, TRAF6
  Toll-like receptor (TLR) signaling pathway with a focus on TLR4 (Pathway Figure Optical Character Recognition, )
PMC2153443__F8: IL1B, TF, TRG
  TGFB SIGNALING BY PROINFLAMMATORY CYTOKINES IN ARTICULAR CHONDROCYTES (Pathway Figure Optical Character Recognition, )
PMC11354872__F2: C2, C3, CAT, KEAP1, NLRP3
  Short chain fatty acids (SCFAs) and antioxidant roles against CRC development (Pathway Figure Optical Character Recognition, )
PMC2908766__F2: BAD, CD28, GSK3B, MTOR, PDK1
  PI3K dependent signal pathway (Pathway Figure Optical Character Recognition, )
PMC2171933__F7: HGF, RHO
  The control of cell migration by integrin-specific regulation of Rho GTPases (Pathway Figure Optical Character Recognition, )
PMC10036590__F4: CLDN18, MTOR, NRG1
  Targeting CLDN18.2 in cancers of the gastrointestinal tract: New drugs and new indications (Pathway Figure Optical Character Recognition, )
PMC10382180__F3: AHR, AHRR, ARNT, CYP1A2, CYP1B1
  Immunity by tryptophan microbial metabolites (Pathway Figure Optical Character Recognition, )
PMC11064802__F7: ABCG5, ABCG8, MTOR, MYD88, NPC1L1, PPARA
  Action of carbohydrates in atherosclerosis therapy (Pathway Figure Optical Character Recognition, )
PMC1775040__F4: APC, GSK3B, RHO
  WNT Pathways (Pathway Figure Optical Character Recognition, )
PMC11276560__F5: CBL, CTH, SELE
  DEGs in selenium metabolic pathways of KEGG metabolic pathway map (Pathway Figure Optical Character Recognition, )
PMC2820199__F3: BAX, BCL2, EGFR, NFKBIA, PTEN
  Network of proteins, functional classes and cell processes modulated in prostate cancer cells after curcumin treatment (Pathway Figure Optical Character Recognition, )
PMC10297110__F5: ECD, MTOR, RHO, SMAD2, SMAD3
  The effects of inhibiting TGFB signaling pathways on hCECs in vitro (Pathway Figure Optical Character Recognition, )
PMC1555658__F2: SCAP, SHH, SMO
  Cholesterol precursors and facial clefting (Pathway Figure Optical Character Recognition, )
PMC2905064__F2: JUN, MDM2, NUMB, PTCH1, PTEN, REN
  Integration of oncogenic and tumor suppressor inputs by the GLI code in cancer (Pathway Figure Optical Character Recognition, )
PMC2276852__F7: ATR, BLM, MUS81, XRCC4
  Schematic representation of the proposed events triggered by exposure to replication inhibitors such as APH (Pathway Figure Optical Character Recognition, )
PMC1215521__F7: CD36, IL6ST, STAT6, TCN2, TESK1, VEGFC
  Possible gene regulation in macrophage THP-1 stimulated by theophylline (Pathway Figure Optical Character Recognition, )
PMC11010095__F8: ADIPOR1, ADIPOR2, CDH2
  The pivotal role of CTRP9 in reendothelialization of EPCs and the protective mechanisms of AMPK‐mediated Akt/eNOS signaling involved in adipoR1 and N‐cadherin receptor (Pathway Figure Optical Character Recognition, )
PMC2528847__F2: EGFR, HBEGF, TF
  Integration of genomic and nongenomic/rapid ER signaling and its crosstalk with growth factor receptor and cell kinase pathways in endocrine resistance: a working model (Pathway Figure Optical Character Recognition, )
PMC10341681__F2: ADAM10, APP, AXL, IDE, TFEB
  Signaling pathways and targets of AB metabolism regulation by saponins (Pathway Figure Optical Character Recognition, )
